Disease: Loeys-Dietz syndrome 3
Species: Homo sapiens
Database: Rat Genome Database disease ontology annotations
Description: A Loeys-Dietz syndrome that has material basis in heterozygous mutation in the SMAD3 gene on chromosome 15q.
Identifier: DOID:0070237
Synonyms: ANEURYSM-OSTEOARTHRITIS SYNDROME; aneurysms-osteoarthritis syndrome; LDS1C; LDS3; LOEYS-DIETZ SYNDROME, TYPE 1C; Loeys-Dietz syndrome with osteoarthritis
Parent terms: is a Loeys-Dietz syndrome
Evidence codes: IAGP association of genotype and phenotype

Genes annotated directly (1):
- SMAD3 (SMAD family member 3): IAGP from ClinVar; IAGP from OMIM; IAGP from ClinVar PMID:11224571; 10 more
